Organism: Mus musculus
Source: Rat Genome Database disease ontology annotations
Evidence codes: IAGP association of genotype and phenotype; ISO sequence orthology

Genes annotated directly (1):
- Fgfr2 (fibroblast growth factor receptor 2): IAGP from MouseDO; ISO from OMIM; ISO from ClinVar PMID:10067911; 2 more

Disease: Beare-Stevenson cutis gyrata syndrome
A syndrome that is characterized by cutis gyrata, acanthosis nigricans and craniosynostosis, has material basis in heterozygous mutation in the FGFR2 gene on chromosome 10q26.
Identifier: DOID:0050660
Synonyms: Beare-Stevenson syndrome; BSTVS; cutis gyrata syndrome of Beare and Stevenson; cutis gyrata syndrome of Beare-Stevenson
Parent terms: is a autosomal dominant disease; is a syndrome; is a craniosynostosis; is a scalp dermatosis; is a acanthosis nigricans; is a Skin Abnormalities
